# Linc-smad7

Organism: Homo sapiens
Source: LncTarD

Positively regulated targets (1):
- SIRT6 (sirtuin 6): Hepatocellular carcinoma, ceRNA(miR-125b), cell proliferation(+);cell migration(+);cell invasion(+);epithelial to mesenchymal transition(+); PMID 33037850
